Organism: Homo sapiens
Source: GenCC gene-disease validity submissions

Genes (1):
- IQSEC2 (IQ motif and Sec7 domain ArfGEF 2): definitive (x-linked, Ambry Genetics); strong (x-linked, Labcorp Genetics (formerly Invitae)) PMID:300522 PMID:21686261; definitive (x-linked, G2P) PMID:20473311 PMID:21686261; strong (x-linked, PanelApp Australia) PMID:20473311 PMID:23674175

Disease: intellectual developmental disorder, X-linked 1
Identifier: MONDO:0010656
